Organism: Homo sapiens
Source: Enrichr library PFOCR Pathways 2023
Set type: genes read from a pathway figure of a published paper
Resource: https://pfocr.wikipathways.org/

Genes (9):
ZEB2, SMAD4, SMAD7, MMP1A, SMAD3, SMAD2, MMP1, ZEB1, PTEN

Gene set: PMC3979452 F4
Study: PMC3979452
